Set: Fer
Species: Homo sapiens
Database: Enrichr library Jensen TISSUES
Set type: genes or proteins expressed in a tissue or cell type
Resource: http://tissues.jensenlab.org/

Genes (21):
- AC011523
- APOB (apolipoprotein B)
- ARL15 (ARF like GTPase 15)
- CILP2 (cartilage intermediate layer protein 2)
- COG1 (component of oligomeric golgi complex 1)
- COG2 (component of oligomeric golgi complex 2)
- DEUP1 (deuterosome assembly protein 1)
- FAU (FAU ubiquitin like and ribosomal protein S30 fusion)
- FER (FER tyrosine kinase)
- FES (FES proto-oncogene, tyrosine kinase)
- FNBP1 (formin binding protein 1)
- LRRC59 (leucine rich repeat containing 59)
- MACIR (macrophage immunometabolism regulator)
- MAP3K6 (mitogen-activated protein kinase kinase kinase 6)
- OPRM1 (opioid receptor mu 1)
- PJA2 (praja ring finger ubiquitin ligase 2)
- SCO1 (synthesis of cytochrome C oxidase 1)
- TMEM135 (transmembrane protein 135)
- TRIP10 (thyroid hormone receptor interactor 10)
- TRMT11 (tRNA methyltransferase 11)
- ZRSR2P1 (ZRSR2 pseudogene 1)
